# MP:0001634 internal hemorrhage

Organism: Mus musculus
Source: Enrichr library MGI Mammalian Phenotype 2017
Set type: genes associated with a phenotype

Genes (65):
Abi1, Adam17, Adgra2, Adgrg6, Aggf1, Alpl, Ankrd17, C1galt1c1, Cacna1c, Cbfb, Clec1b, Dnm1l, Eng, Ep300, Epcam, Erg, F10, F7, F9, Fadd, Fbln1, Fbxl5, Fermt3, Fgf16, Fgg,
Gfi1b, Gtf2i, Gtf2ird1, Hdac7, Hoxb, Itga2b, Jam3, Klf2, Krt8, Lama4, Lats1, Lmf1, Lpar4, Lrp1, Med30, Hgf, Mgp, Mia3, Mlst8, Mrtfb, Myo18b, Nfe2, Pik3ca, Plcg2, Ramp2,
Rasa3, Reck, Rela, Rhoj, Tcf7l1, Tdg, Tmsb4x, Tsc2, Tulp3, Twist1, Twsg1, Vezf1, Vwf, Wnk1, Zfand5
